Organism: Homo sapiens
Source: Harmonizome dataset GO Biological Process Annotations
Set type: biological process
Association: gene-biological process associations from curated gene annotations
Measurement: association by literature curation

Genes (10):
BMP4, BMPR1A, DAB2, NODAL, PARP1, RBPMS, SMAD4, TGFB1, TGFB3, TGFBR1

Set: positive regulation of smad protein import into nucleus
Any process that increases the rate, frequency or extent of SMAD protein import into the nucleus, i.e. the directed movement of a SMAD proteins from the cytoplasm into the nucleus. Pathway-restricted SMAD proteins and common-partner SMAD proteins are involved in the transforming growth factor beta receptor signaling pathways. (Gene Ontology, GO_0060391)
Link: http://amigo.geneontology.org/amigo/term/GO:0060391
